MDAMB468_BREAST
Homo sapiens, Harmonizome dataset CCLE Cell Line Proteomics

Invasive Breast Carcinoma cell line (Cancer Cell Line Encyclopedia)

Link: https://depmap.org/portal/cell_line/MDAMB468_BREAST
Set type: cell line
Association: gene-cell line associations by differential expression of genes across cell lines
Measurement: protein expression by mass spectrometry

Genes (320):
CNPY2, ZDHHC2, RNF13, FKBP11, POLR1D, NDUFA6, GJA1, PLA2G12A, GPATCH2, MIX23, MISP, LTO1, DMAC1, ZBTB14, ERBB3, PPP1R12C, PLBD2, ESCO1, RAB32, CSTF2, P2RX4, BCHE, KIF18B, COA6, BCL2L12,
SPP1, WDR76, RAB5A, RAP1B, DCUN1D1, FAM234A, CAV2, PTP4A2, HM13, NAXE, GRN, DMAC2L, KDM5B, COQ7, CARNMT1, TFB1M, DAPK3, COL2A1, PRPS1, EFTUD2, LOXL3, KLHL36, C22orf39, AATF, SPECC1L,
HLA-B, FBXO38, SLC25A3, UBE2E2, DGCR6L, CGREF1, XRCC5, UGT1A10, TARS1, VDAC2, VPS13B, BSDC1, MICOS10, PYURF, NOTCH2, SLIT1, FAM133B, IFT140, USP32, RABGEF1, RMI2, ZNFX1, TAF5L, PJA2, BABAM2,
NME3, NUP62, MYORG, TSEN54, MYL6, ADAT2, FSD1, LRP4, PPIP5K1, ST3GAL2, MRPS18C, EIF3M, HCLS1, ACOT2, UBA1, VRK3, SP2, CARS1, ANKS1B, PNKP, PSMD11, RAD23B, ANKRD46, NFKB1, SLC26A6,
CDC73, PIBF1, SLC7A2, TGM5, ATP1A1, PLS3, TFAP2A, GLYR1, FARP2, MUC5B, CARMIL1, POP7, C19orf25, METTL16, TMCO1, SLC16A2, FAHD1, SIPA1L2, ZNF830, PKMYT1, CDKN1B, EXOSC5, MEGF9, TCP1, TUBA4A,
KYAT1, FLRT3, HOGA1, ASNS, MAFK, MRPS16, NAALADL2, ACTR5, NARS2, RPL37, IRF5, RAMAC, ORC2, RNF2, YAF2, SUZ12, ID1, MED31, IKBIP, SLC4A7, MRPS34, SARS1, CENPV, UNC119, SLC12A6,
TOM1L1, MLEC, UBQLN1, ZNF446, UGT1A6, MARS2, TRAF3IP2, LRMDA, YWHAQ, ERICH1, PMEL, ZNF740, GANAB, SLC29A1, TXNRD2, ZNF511, KIAA0930, PPP3CC, GNL3, PABPC4, PIK3C2B, DNAJB4, RBM5, DTYMK, PIN4,
GNAQ, ERCC5, AMOTL2, AKAP8, FOXK1, UGGT1, UCHL5, CCNC, LRCH1, HIRIP3, SMARCA4, AMMECR1, APEX1, NPRL2, POLR2A, SLC25A40, ZC3H13, ECM1, SLC25A5, NKIRAS2, CCNL2, TMEM168, C2CD2L, MTMR9, SAMD4A,
RPL17, SPRYD4, CCDC90B, YEATS2, RAB17, ORC3, SZRD1, PDIA3, NUDCD2, WDR59, CHFR, ZBTB1, MAP2K7, NCOR2, ASCC3, ARL8A, DNAJC17, ZNF629, GID4, SRRM2, CBR4, DNAJC16, NEFL, VAMP4, SETMAR,
CXXC1, POLDIP3, NGRN, RASEF, LDAF1, AAMDC, SEC23IP, CCDC43, PLEKHA3, QRICH1, EPHA6, ALKBH7, CNRIP1, NR5A1, MCM10, SLIT2, PSMD9, SNRPF, STAU1, ACAT1, EVPL, ATP6V1E1, DGKZ, NHLRC2, TGIF1,
ACTR8, NOP16, EPB41, MRGBP, RAC1, RBM33, SCRN2, CLPB, PPP1R11, MRPL48, SMARCAD1, HSBP1, STAT5B, MRPL47, PDCD6, TAF6L, PLEKHM2, HABP2, SEC23A, HK2, RSPRY1, ITPRIP, DSN1, COMMD7, EP300,
TBCEL, HSD17B12, LRPAP1, IQSEC1, GALNT5, EIF2S1, ZMAT3, TRAPPC14, DCHS2, TIMM10, GPAM, EXT1, SNX29, PAK3, TAF5, SP4, TMED10, CYB5B, CDH1, WDR54, SUV39H2, E2F3, SKP2, METTL26, WDHD1,
BRMS1, EXOSC7, NMT2, CALU, PRKCSH, USP42, ZNG1A, NUBPL, RREB1, PRELID1, NCKAP5L, MAU2, NEDD4L, GARS1, CERT1, HTRA1, PATL1, STXBP5, TMEM167B, NAT10
